# gallbladder adenocarcinoma

Organism: Xenopus laevis
Source: Alliance of Genome Resources disease annotations
Evidence codes: IEA electronic annotation

A gallbladder carcinoma that derives from epithelial cells of glandular origin.

Associated genes (8):
- ace.L (angiotensin I converting enzyme L homeolog): implicated via orthology, IEA based on ACE (Hsa)
- cdk1.L (cyclin-dependent kinase 1 L homeolog): marker via orthology, IEA based on CDK1 (Hsa)
- cdk1.S (cyclin-dependent kinase 1 S homeolog): marker via orthology, IEA based on CDK1 (Hsa)
- ddr2.L (discoidin domain receptor tyrosine kinase 2 L homeolog): implicated via orthology, IEA based on DDR2 (Hsa)
- ddr2.S (discoidin domain receptor tyrosine kinase 2 S homeolog): implicated via orthology, IEA based on DDR2 (Hsa)
- ddr2l.S (discoidin domain receptor tyrosine kinase 2 like S homeolog): implicated via orthology, IEA based on DDR2 (Hsa)
- ifitm1.L (interferon induced transmembrane protein 1 L homeolog): implicated via orthology, IEA based on IFITM1 (Hsa)
- ifitm1.S (interferon induced transmembrane protein 1 S homeolog): implicated via orthology, IEA based on IFITM1 (Hsa)

Identifier: DOID:3500
Synonyms: adenocarcinoma of the gallbladder
Parent terms: is a adenocarcinoma; is a gallbladder carcinoma
